Organism: Mus musculus
Source: miEAA, miRBase Cluster precursor

microRNAs (2):
mmu-mir-9-3, mmu-mir-9b-3

microRNA set: chr7 79505264 79505336
